# SOX5

Organism: Homo sapiens
Source: miEAA, NPInter mature

microRNAs (46):
hsa-miR-19b-1-5p hsa-miR-1910-5p hsa-miR-93-3p hsa-miR-106a-3p hsa-miR-519b-3p hsa-miR-576-3p hsa-miR-20b-3p hsa-miR-130a-3p hsa-miR-876-3p hsa-miR-1265 hsa-miR-130b-3p hsa-miR-616-3p hsa-miR-579-3p hsa-miR-573 hsa-miR-301b-3p hsa-miR-636 hsa-miR-106b-3p hsa-miR-569 hsa-miR-890 hsa-miR-30b-3p hsa-miR-103a-2-5p hsa-miR-539-5p hsa-miR-218-1-3p hsa-miR-20a-3p hsa-miR-4295
hsa-miR-454-3p hsa-miR-301a-3p hsa-miR-2909 hsa-miR-518a-3p hsa-miR-588 hsa-miR-519a-3p hsa-miR-4252 hsa-miR-299-3p hsa-miR-548j-5p hsa-miR-519d-3p hsa-miR-3158-3p hsa-miR-17-3p hsa-miR-3167 hsa-miR-526b-3p hsa-miR-19a-3p hsa-miR-2355-5p hsa-miR-629-3p hsa-miR-527 hsa-miR-519c-3p hsa-miR-3666 hsa-miR-382-3p
